Set: system
Species: Homo sapiens
Database: Harmonizome dataset GeneRIF Biological Term Annotations
Set type: biological term
Association: gene-biological term associations from literature-supported statements describing functions of genes
Measurement: association by literature curation

Genes (1606):
CXCL12, RAD50, SERPINF1, NPAS4, ZACN, RNF6, BRCA1, DUSP5, LRP5, APLF, CEP83, CHRM3, PRKG1, LIF, ACADVL, GDF3, SLC7A8, TNFSF11, NPS, CSF2, MIP, RPTOR, BDNF, ICOS, WIPF2,
SLC6A3, TNF, CYP3A5, CIITA, RECQL4, PPP2R2B, EGFR, MC4R, DST, CDH17, IGFBP1, ADNP, CD80, NOD2, DNAAF4, CALCRL, NOX1, SLC30A2, TLX2, DNM1, SLC7A3, MAPK9, TOP2A, FOXO1, IL6R,
SETDB1, PTK2B, NAGK, CKB, CCK, IAPP, POU5F1, FSHB, ADA, HRH4, TGM7, ADM2, MIR146A, PRKCA, CRTAM, ERBB2, NDN, TFRC, AMELY, PRKAR1A, NPSR1, DRD3, GJD3, SLC43A1, GFRA1,
MCM10, KIFC1, MYH10, SGSM1, RETN, INS, PDGFRA, HAVCR2, ATG3, SRC, IGFBP6, GADD45G, AGT, IL7, PIK3CG, CFTR, SPAST, PIGU, CNGB1, IL1R1, SNCAIP, HTR4, PDGFA, VGF, LEP,
ROBO4, CD274, FAS, IKBKG, MUC1, IL17A, AHR, FHIT, MPO, EPOR, WFDC2, HCRTR1, NR3C1, CDC42, CDK5, MT3, SLC31A1, HTR2A, HLA-A, IL33R, MCTS1, UBE2I, CEACAM3, CP, RAMP1,
OSTN, GNA13, CARD9, SEMA4D, SLC2A1, SPHK1, NQO1, ITGA2, CLOCK, HMOX1, XIAP, INSR, ACE2, PIN1, STIM1, RAB9A, HAX1, KCNK17, NSD1, EZH2, ARSA, PRDM1, SALL4, DES, JAK3,
HPSE, TNFSF13B, ST7, ITGA4, AQP4, LRP2, PTPN22, ATXN1, SNTG1, VIP, AGER, CSF3R, DNM3, SLC10A2, OSM, CTAG1B, PIM3, AFP, PML, SERPINE1, NFIL3, AIM2, OPALIN, NOTCH1, H2AX,
KLK7, VDAC1, TGFBR1, MLH1, BMP6, OLIG1, KCNJ10, TCF4, LGALS1, VEGFA, ANKRD11, TLR9, FURIN, TRPA1, DUSP16, CRP, HTR3E, THAP12, CDKN2B, GPX4, MC1R, SUMO1, PIM2, ATP5PF, CTSE,
SLC1A2, SERPINB5, ABCB11, USP10, B2M, ABCE1, FN1, MAPK1, HLA-F, FCER1A, PDGFD, SGK1, HGFAC, STAT3, CYP2A13, DUSP10, CD40, CHCHD1, CXCR1, F2RL1, FGF19, FEV, SLC9A6, PRKCB, GABBR2,
P2RX7, SLC9A1, NPC2, FAF1, GMNN, BDKRB1, CYP2A6, ITGB1, PARK7, ABCG1, FMR1, LBP, CYP46A1, ITGA2B, GFRA3, VCL, OXT, CETP, OPRM1, IFNAR1, IGH, WARS2, SPRY2, FLT3, JAK2,
CYP21A2, IL10, TLR4, SOD2, NFATC2, FZD8, STAT5A, VHL, CHIT1, LRP1, MCM2, HLA-DRB1, BMP7, ZEB2, BPIFA1, ATP5F1C, SLC19A3, PDCD1, KCNQ1, PLAU, XRCC1, KIR2DL3, CYP2C19, CPB1, F2R,
FCGR2B, KCNQ4, RNASE7, GJB1, GABARAP, NPSA, TARDBP, PROK1, WNK1, EXTL2, ABCC1, UCHL1, SLC14A2, USP14, PLAUR, TAB2, PDIA2, FSHR, RAB11FIP2, IL33, ORAI2, ABCD1, CHAT, SYK, ANGPT2,
ITGAE, ARHGEF18, DVL1, SUMO3, HNRNPD, BHMT, SLC2A4, NPPA, SLC22A4, NR1I2, PRDX1, KIT, SAA1, ARF1, TFR2, KL, ATP6AP2, LHX2, LEPR, CADPS, CAV3, SLC35C1, PTGS1, AURKB, MX1,
MIF, ATF4, SERPINC1, EBP, ATG12P1, SLC44A1, PITX3, CYP2D6, RNF123, CHM, ACTA1, EDN1, CTNNB1, TBK1, RRAS2, IRAK4, MIR802, ATG5, EDN2, DUOXA2, NLRP3, ABCB1, CEPT1, FGF5, CBL,
GAK, F12, BIRC5, DNASE1, TIMP1, PTGS2, PRKAA2, ECEL1, PROKR1, RAB36, DDAH1, TRPM4, XDH, IFNL1, CXCL1, EIF4E, SIX1, PIK3CA, MTR, ETS1, F7, CCR5, NF1, NHLH1, SLC6A4,
RGMA, RLN2, GDNF, ACKR5, NFKBIA, TNFRSF1B, RAB6C, HNRNPL, MBP, CCN2, YAP1, IRF5, CEP70, AGXT2, ABCB6, SLBP, RAMP2, EIF3A, TSHB, CD151, SLC1A5, TRPM5, TSPO, TRPC5, RHO,
CXCL8, PPARA, THBS1, PAQR9, MIR181A2, NR3C2, PPARD, FAAH, CCR1, PER1, GRIN1, NOXA1, SPP1, SQSTM1, DNER, TPM1, PIAS4, YWHAQ, PTGDS, MAGED1, ADAMTS13, TAAR1, MDM2, MAPT, IL12B,
IRS4, NKX2-1, S100A7, SLC7A5, EIF2AK3, SOX9, PVR, ADM, GRIA2, DAXX, CLEC7A, NR2C2, RTN4, FTO, NPR3, SLCO1B3, UCN3, FOXP3, ERLIN1, MIR17, SEPTIN8, ETV6, ITGAV, FAM107A, IL21,
CD40LG, RUNX1T1, AMN, PKD2, TXNRD1, OXTR, KMT2A, TCF7L2, CASP3, HNF4A, UFM1, DLL4, ALB, EFNA1, NEDD1, SOST, CD59, GPR17, CASR, CCL13, KCNA5, PIM1, NPBWR1, PRLR, SEPTIN5,
ZC3H12A, IFNG, CREB1, HP, MDK, MET, PRIMA1, AGRN, CFH, ZIC3, CAPN3, REG4, UBE2T, AZGP1, CSPG4, HSPD1, USP2, GPLD1, EPPIN, SDC1, RHOA, DCTN1, RAF1, CNR2, ALK,
BIRC6, RAB23, PROX1, CCR6, TNFRSF11B, SHBG, HSPB8, GCNT1, ABCC2, NLRP12, CACNA1C, GPR3, GLRX, FKBP10, CAST, ATG12, MTMR2, KCNH2, ACVR1B, SMAD7, POLR2H, NTNG1, APOBEC3B, UPF1, FAM167A,
SLCO1A2, PPARG, CYP27B1, KCNJ2, PROC, SELL, IFNGR1, CRHR2, SMG1, CYP7B1, APEX1, IGSF11, METTL17, GRIA1, ATP7A, DEFB126, SNCA, MAGI1, ELAVL1, EDNRA, BCR, KRT16, CCL21, NOS2, TNFRSF21,
MYD88, FBP1, MLLT3, PMCH, NOS3, POTED, RXFP2, MMP9, PNPLA6, FOLH1, AMH, NF2, TNFRSF10B, SCN5A, CD44, MUC5AC, PRKACA, PAQR6, FGG, MIR181A1, MEP1A, MSI1, ITLN1, S100A12, RAB27B,
NHERF1, ANKRD2, GJB6, CXCL5, IGFBP4, SEPTIN4, ABCG2, BCHE, MGMT, CIDEB, KLKB1, FGF23, SLC11A2, BCL2, HBG2, NT5C3A, SLPI, IL16, CCNE1, BIRC2, TOR1B, IFI16, GABRG2, CFB, GUCY2D,
IDO1, DUOX2, CCL26, AGTR1, FLNA, FUS, PDIA3, OPA1, ERBB4, SLC28A1, ERVW-1, PINK1, PRKDC, SERPINI1, NPR2, CCL2, STIP1, VCAN, SLC7A1, NPM3, C1GALT1, SFTPC, ACTB, FERD3L, BCL6,
GABRA5, SMN2, FSTL3, GCHFR, MMP14, HNF1B, KITLG, PTH1R, MADCAM1, MASP1, GZMB, RILP, GHRL, TPI1, STX1A, ALAD, TRARG1, PTX3, TRA, GRM3, CD8A, NACC1, CNR1, SLC15A1, SSTR1,
HLA-DRB4, ATXN8OS, OCA2, DMP1, NCF1C, GPR55, CX3CL1, CTCF, CDH1, CD46, CSF3, POMC, CDH5, NHLRC1, CTSL, CALR, SP1, CTH, GFAP, MAPK3, VCP, TRAF2, AR, USP19, BMAL1,
CYP17A1, PTEN, HLA-G, CD14, SHC2, NOD1, SELENOS, FBXO25, PCOLCE, RAB29, ANKK1, CYP2E1, STING1, NPFFR2, RET, UBA1, CCL7, SLC6A6, APOBEC3F, SLC11A1, JUN, LMNA, CST3, BAP1, SLC47A1,
TACR3, NUDC, AGTR2, HMGB1, GSTT1, UBC, FGFR3, SSTR2, DAB2, CHI3L1, CMTM3, NPR1, ENO1, ACADS, ELK1, IGFBP2, SLC7A7, FGFR2, SLC38A2, TLN1, UBB, VCAM1, UGT1A7, CLDN5, BSG,
ACKR3, AQP3, FBXO7, CXCR3, LDLR, F2, SLC18A2, BOK, XRCC5, VEGFC, MED12, MTOR, SPINK5, ADD1, PROM1, ATP2A3, DDX39B, CXCL13, NT5E, FCN2, MIR29A, KRT19, RAN, STMN3, IRF1,
AGAP2, UCN2, DRD4, RAPGEF3, MICA, TSHR, ORAI1, AKT1, TF, PDPK1, P2RX3, DICER1, ADRA2A, SEMA3C, FGB, FPR2, DBH, UCN, URM1, HDAC6, PDYN, ICOSLG, FH, RXRA, NRP1,
VKORC1, IRF2, TP53BP1, MBOAT4, AVPR2, PDC, PICALM, HSPA2, ABCC3, PRNP, ADCY8, ELN, VWF, DYSF, SERPINF2, ARF6, SPARCL1, ACSL4, CCR2, TLR1, SPARC, MUTYH, KDR, RIGI, LIMK1,
TOB2, PAX6, CKMT1A, MIR155, FGF7, INSM1, ATOX1, LPO, DCC, IL4, TNFSF14, BACH1, MGAT1, ASZ1, TEK, ATR, KNG1, DHX29, CCNB1, GH1, COLEC11, FGFR4, ISG15, DAOA, CAMK2G,
OSR1, CRYAB, TLR2, BMPR1A, CCR7, PSCA, BMPR1B, KLK1, E2F2, KRAS, ABL1, NGFR, QKI, PSME1, OST4, PLG, IFT54, CHMP1A, ABCC10, SLC19A1, SEPHS1, OPRL1, CLP1, TOPORS, DMBT1,
CALCA, PLAT, FKBP8, F2RL2, CX3CR1, PDCD6IP, CGB3, TCP1, OLIG2, PRPF31, ANXA2, BTG1, MAS1, TSPAN7, CDX2, NPY2R, YBX1, RELA, KCNJ11, QRFPR, HTR7, DLL1, SLC26A3, PRKCE, TOB1,
TAC3, MMP7, GSTM1, APOBEC3C, POLG, CDKN2A, RO60, MYBPC3, IFNA1, CAMK2A, RAE1, NRL, HSD17B2, IL2RA, HSPA9, FTL, HNRNPU, TP63, SLCO1B1, XRCC6, CD86, ACE, PNOC, SCARB1, FYN,
ACY1, CFLAR, AMT, UBE4A, TP53, ZNF318, ASF1A, EGF, FGFR1, IDH1, CHEK1, COL6A1, MKI67, PPIA, GCM1, HPGDS, SIRT2, RPA1, INF2, HRK, EPO, TNFRSF1A, SLC7A6, BID, PARVA,
TLR3, HAMP, STAB2, KLRK1, MMP27, SERPINA1, RHCE, HLA-DQB1, CRHR1, TSPY1, DLAT, GRB7, IL1B, ITGB2, A2M, KIF21A, TPH1, COL18A1, BRCA2, RANBP9, GCG, EIF2B4, GABRA1, KLK5, PPY,
DNMT3A, CLEC9A, NIPSNAP2, ANOS1, SMAD1, GLDC, IL13RA1, CYP2B6, AMELX, ZHX1, PTH, LMTK2, F8, MMP26, GGT1, LRRC4, SSB, AXIN1, ATP5F1A, CHUK, HMGA2, CDKN1B, IGF2R, NR2F1, SLC5A7,
AVP, TRIM31, IL1RN, SNAP23, SCNN1D, BMI1, PCBP2, ORAI3, TXN, CCL22, SLC16A2, ACER1, PMP22, GAN, NRG3, PON1, TAP1, PXN, DDX54, CETN2, CLIP1, CASP6, ACP2, ESR2, FASLG,
P2RY1, NUPR1, ADRB1, GAD1, MIR21, IL6ST, ZNF438, EBI3, NME1, TRO, WASHC5, CCL17, FGD2, DMD, RANGAP1, GSK3B, F13B, TNFRSF14, SLC26A4, MAPK8, CXCR2, F5, GABARAPL2, C4B, GAD2,
SLC38A1, MSRB2, TFEB, MYC, TRB, CCND1, CPB2, CHRNA7, CD99, IL36A, VASP, HABP2, MIR127, GLUL, GLB1, HRG, PYY, OGN, APC, LIPF, NTRK2, MYCN, SLC7A2, UBE2E1, MAP3K5,
IL18R1, BMP2, TLR6, MIR199A1, NEB, GPR85, ARID4B, WDR83, MLST8, TNFRSF12A, ACO1, SIM2, PTPN6, PRL, TPT1, APOBEC3A, LTB4R, CD1D, BACE1, TOR1A, IGF1R, APOBEC3G, TRAPPC2, CYBA, CXCR4,
PROS1, SLC29A1, IFNLR1, PTGDR2, CCR8, ATXN2, NLRP1, PIK3R1, TAC4, AURKA, NTF3, HSPB1, GFI1, UNC5B, FASN, HOXB13, EGR2, MGP, PTN, CHCHD4, RIPK2, ABCD3, VIPR2, MYH9, NPDC1,
DYRK1A, ZBTB7B, MARVELD2, HTR3B, SLC5A6, TGFB3, MAVS, F3, YWHAB, BCAM, EPHX2, IDUA, UGT1A10, TTR, COL1A1, CALM1, RDH12, GPER1, APOA1, ADIPOQ, DTNBP1, INSL3, ITGA6, TAT, PMS2,
DAG1, C4A, PACS2, FGF1, DAO, BCAP31, NEUROD1, GDF15, H3-3A, GABRB2, CDC25C, EDNRB, TGFB1, DPP6, SLIT2, TPPP, PLA2G2A, MSH6, GNB3, ADH5, SLC3A2, SIGMAR1, KCNQ1OT1, SST, SLC7A11,
SUFU, MOCS3, APLNR, ART4, ENO2, MS4A1, ASIC3, CCL19, THBD, PIK3C3, SIRT1, HBB, ITGB3, VNN2, SLC47A2, LGALS8, GLO1, WWOX, NEWENTRY, HMOX2, CRH, RUNX1, S1PR1, VTN, HYAL2,
LAMA2, MAPK14, CLDN4, MFGE8, CXCL11, TFPI, CXCL10, NFE2L2, DEFB1, FOXP1, PIGR, MMP1, DCSTAMP, PDCD10, NPC1, PSMD4, REN, KCNMA1, LILRA2, PARP1, PDCD1LG2, XPC, TGM2, IREB2, MSTN,
MPL, EIF2B5, MYO5B, RXFP1, IL23A, PAF1, MIR196A2, ESR1, HIF1A, ENPEP, FLT4, PSMB8, MUC16, RHD, UTS2, ACAP3, C5, LINGO1, RNLS, TRAF3, RYR1, VRK1, CYP3A4, GHSR, GATA3,
SUMO2, GPS1, DEFB103B, DEFB4A, IGFBP3, GNE, TIMD4, CAV1, CTPS1, GPR151, CRHBP, EZR, LPAR5, DNAJC7, PLAGL1, CDA, IL18, OPRD1, FGF2, ASB9, TLR7, ADRB2, RAB11A, NLRP2, IL2,
CPT1A, STARD7, TCN2, ANPEP, IL22, TAC1, MSRA, MCL1, CTRL, ATXN7, KEAP1, COMT, GNAS, JAG1, NUAK1, SMARCB1, DISC1, HEPACAM, HSPA1A, TERF2, ZG16, PROK2, EIF2B2, PRKN, PRMT1,
F13A1, RLN1, PLCB1, GBA1, ARX, DDR2, ABCA1, AQP1, SLC6A12, FBXW2, YY1, NFIA, RTN4R, OPN5, SCYL2, KISS1, SLC35D3, PROCR, SCART1, RTN3, MICB, NPPB, CCNT1, HSP90B1, APOC3,
HBEGF, CD209, C9orf72, TIMP2, PHF1, HLA-C, BCL2L11, OPRK1, KIF17, STAT1, CD52, C9, APLN, PCSK9, RORB, PLP2, ANGPT4, RGN, CFI, PRPH, GPS2, IL15, GFER, C1GALT1C1, PLIN2,
MEGF10, MAG, CEBPB, APTX, FBN1, STAR, FANCI, TOP1, CAMK2B, NMU, GYPA, MSH2, KISS1R, NEDD8, GZMA, ATP7B, ERLIN2, LRRK2, SCNN1A, NUB1, CLDN11, CDH11, CD34, GNRH2, TNFSF4,
IL21R, CSNK1D, IKZF1, HTR1A, PACRG, PTPA, RPS13, SHH, MMP3, ABO, LGALS3, PTF1A, ANG, CYP11B1, CREM, HSPA8, TNFSF13, KLK3, SEMA3A, PPP1R1B, TACR1, CCL20, NCF2, PTPRC, ATF1,
MAN1B1, C3, HYCC1, TNFRSF8, WT1, KRT14, HIF3A, KRT6A, SMPD1, IL1A, TRPM2, FGA, TNFRSF11A, VDR, GLRA1, MTUS2, CBLB, RPL23, GALNT5, MMACHC, RB1, NMNAT1, NPY4R, PCDH19, CORT,
F10, SLC38A4, NFKB1, ATP1B2, TXNIP, HSPA4, CHRFAM7A, ADRB3, PLP1, ALDH3A1, UBD, MMP24, APOE, THBS2, SCGB2A2, SMAD2, NPPC, ENG, ABAT, BGLAP, EMILIN1, DRD2, POU1F1, SEC24C, SMAD3,
EPM2A, GJD2, CTSB, CD4, MASP2, ATM, TNFSF12, LARP7, CTTN, NR1H4, HTR1B, VSX2, NBN, HAS2, LAIR1, CCM2, MPZ, TNNI3K, GLI1, NRP2, DNMT1, AFF1, CUBN, GPC3, VIPR1,
CTSG, BAX, IL7R, WRN, RAD51, UTS2R, SEPHS2, CCL5, PDGFB, HSP90AA1, FBLN1, TRADD, TAP2, MTHFR, HCRT, DBI, ITGB4, ALDH18A1, MIR34A, PROKR2, IL1R2, DEF6, RAB11B, BAG5, SLC41A1,
MIR939, COQ2, MSLNL, NCAM1, HLA-B, KPNA2, STK39, MMADHC, BDKRB2, BCL2A1, MRGPRX2, ERN1, MTRR, NAT2, GGNBP1, MAP2K1, LYZ, AQP2, CCR9, ADAM17, BECN1, IGF1, BCL2L1, FZD1, TNFRSF6B,
TRPV1, NPM1, SELE, S100B, CADM1, ADCYAP1, GP1BA, BTG2, EBF1, NOS1, NEFL, GLUD1, SOD1, TFG, FGF4, NKX2-5, FILIP1L, MBL2, MMP2, TNFSF10, SOD3, HSF1, RAC1, ITGAX, DOP1B,
CD163, NIPSNAP1, IL13, CALB1, NR4A2, IHH, HGF, PPARGC1A, BRAF, NECTIN2, HRH3, GPX1, RIN1, NTRK1, FOXP2, IL32, ICAM1, SLC6A2, TGFB2, ANGPT1, NRG1, ZNF239, SELENOP, FLT1, NTN1,
KLK6, SLC3A1, OGFR, NPY, TERT, GJA1, OSBPL1A, CHD5, ILK, APP, IGF2, PRKAG2, PAPPA, UPF2, CNTNAP2, REST, PLXNB1, MIR135A1, DNA2, GRM1, PHOX2B, COPS5, CCL3, UGT1A, NGF,
ABCA7, KRIT1, CDKN1A, CYP11B2, IL6, IL5, SLC22A3, RAMP3, DNAJC13, VANGL1, LMO4, GCSH, PTPRD, CD69, CAPN1, GYPC, CFP, FKBP5, NUCLEOLIN, IDE, MIR124-1, HTT, RANBP1, NPBWR2, RCAN3,
NPRL3, RNF11, GABARAPL1, TPH2, CCKBR, MME
